# future hindbrain (part 2 of 2)

Organism: Mus musculus
Source: Alliance of Genome Resources curated wild-type expression
Aspect: anatomical structure

Genes expressed here, continued:
- Med1: (TS14, RNA in situ) PMID:12270043
- Med28: (TS13, RNA in situ) PMID:26445504
- Meis1: (TS16, RNA in situ) PMID:15618518; (TS15, western) PMID:10373562
- Meis2: (TS13, RNA in situ) PMID:34124068; (TS14, RNA in situ) PMID:9337137; 2 more
- Mif (macrophage migration inhibitory factor (glycosylation-inhibiting factor)): (TS13, RNA in situ) PMID:10473131
- Mir219a-1: (TS15, RNA in situ) PMID:26212661; (TS15, RNA in situ) PMID:16369549
- Mir219a-2: (TS15, RNA in situ) PMID:16369549; (TS15, RNA in situ) PMID:26212661
- Mir370 (microRNA 370): (TS15, RNA in situ) PMID:23399934
- Mirg: (TS15, RNA in situ) PMID:22033866
- Mllt3 (myeloid/lymphoid or mixed-lineage leukemia; translocated to, 3): (TS13, knock-in reporter) PMID:19000783
- Mnt: (TS15, RNA in situ) PMID:20059953
- Msi2: (TS13, RNA in situ) PMID:12923295
- Msx1: (TS15, RNA in situ) PMID:1685989; (TS15, RNA in situ) PMID:11823447
- Msx2: (TS15, RNA in situ) PMID:11807035; (TS15, RNA in situ); 4 more
- Msx3: (TS16, RNA in situ) PMID:8887328; (TS15, RNA in situ) PMID:8861099; 6 more
- Mtcl1: (TS13, RNA in situ) PMID:14613977; (TS14, RNA in situ) PMID:14613977; 1 more
- Mtf2 (metal response element binding transcription factor 2): (TS14, RNA in situ) PMID:17266133; (TS13, RNA in situ) PMID:17266133
- Mthfd2l: (TS15, RNA in situ) PMID:24733394
- Mycl: (TS15, RNA in situ) PMID:20059953
- Myt1: (TS16, immunohistochemistry) PMID:35320729
- Nab2: (TS12, RNA in situ) PMID:10654606
- Naip1: (TS15, RNA in situ) PMID:11930148
- Ncam1: (TS12, RNA in situ) PMID:8330525; (TS13, immunohistochemistry) PMID:1821845
- Ndrg1: (TS16, RNA in situ) PMID:15618518
- Ndrg2: (TS16, RNA in situ) PMID:15618518
- Ndrg4 (N-myc downstream regulated gene 4): (TS16, RNA in situ) PMID:15618518
- Nefm: (TS15, immunohistochemistry) PMID:7956823; (TS15, immunohistochemistry) PMID:10654602; 3 more
- Nes: (TS15, immunohistochemistry) PMID:11406614; (TS15, immunohistochemistry) PMID:19777589
- Neurod1 (neurogenic differentiation 1): (TS16, RNA in situ) PMID:15618518
- Neurod4: (TS16, RNA in situ) PMID:15618518
- Neurog1: (TS16, RNA in situ) PMID:9539122
- Neurog2: (TS15, RNA in situ) PMID:8948587; (TS14, RNA in situ) PMID:8948587
- Nhlh2: (TS15, RNA in situ) PMID:20059953
- Nkx1-2: (TS15, RNA in situ) PMID:7669696
- Nkx2-2: (TS15, RNA in situ) PMID:10603087; (TS16, RNA in situ) PMID:15618518; 5 more
- Nkx2-9: (TS13, RNA in situ) PMID:9545546; (TS12, RNA in situ) PMID:9545546
- Nkx6-1: (TS15, RNA in situ) PMID:9533954; (TS15, RNA in situ) PMID:20549744
- Nkx6-2: (TS15, RNA in situ) PMID:9533954
- Nnat: (TS16, RNA in situ) PMID:7556909
- Nog: (TS13, RNA in situ) PMID:19393343; (TS14, RNA in situ) PMID:19393343; 1 more
- Notch1: (TS12, RNA in situ) PMID:1426644; (TS15, immunohistochemistry) PMID:17685488; 1 more
- Notch3: (TS15, RNA in situ) PMID:8645602
- Npas3: (TS15, RNA in situ) PMID:10534623
- Nr2c1: (TS15, RT-PCR) PMID:26712358
- Nr2f6: (TS15, RNA in situ) PMID:20059953
- Nrarp (Notch-regulated ankyrin repeat protein): (TS15, RNA in situ) PMID:11783997
- Nrg1: (TS15, RNA in situ) PMID:7477375
- Nrp2: (TS15, RNA in situ) PMID:32984348
- Nsun2: (TS15, RNA in situ) PMID:23816522
- Nsun3: (TS15, RNA in situ) PMID:23816522
- Nsun4 (NOL1/NOP2/Sun domain family, member 4): (TS15, RNA in situ) PMID:23816522
- Nsun7: (TS15, RNA in situ) PMID:23816522
- Ntn1: (TS15, knock-in reporter) PMID:40578544
- Ntrk2: (TS15, RNA in situ) PMID:2171894
- Ntrk3: (TS15, RNA in situ) PMID:8223273
- Nuak1: (TS15, knock-in reporter) PMID:16715502; (TS13, knock-in reporter) PMID:16715502; 1 more
- Nuak2: (TS15, RNA in situ) PMID:16715502
- Ociad1: (TS15, RNA in situ) PMID:12889067
- Olfm1: (TS16, RNA in situ) PMID:12385760; (TS12, RNA in situ) PMID:12385760
- Olfml3: (TS15, knock-in reporter) PMID:16172977; (TS13, knock-in reporter) PMID:16172977
- Olig3 (oligodendrocyte transcription factor 3): (TS15, knock-in reporter) PMID:16145668; (TS16, RNA in situ) PMID:15618518; 2 more
- Otx1: (TS13, RNA in situ) PMID:8575293
- Otx2: (TS14, RNA in situ) PMID:8555108; (TS13, RNA in situ) PMID:17490632; 1 more
- P2rx3: (TS16, immunohistochemistry) PMID:12351197; (TS15, immunohistochemistry) PMID:12351197
- Patz1: (TS15, RNA in situ) PMID:20059953
- Pax2: (TS14, RNA in situ) PMID:12915318; (TS12, RNA in situ) PMID:7577673; 13 more
- Pax3 (paired box 3): (TS15, RNA in situ) PMID:8622765; (TS15, RNA in situ) PMID:11807043; 2 more
- Pax5: (TS15, RNA in situ) PMID:10518499; (TS15, RNA in situ) PMID:7577673; 2 more
- Pax6: (TS12, RNA in situ) PMID:1687460; (TS12, RNA in situ) PMID:12175506; 7 more
- Pbx1: (TS14, immunohistochemistry) PMID:18849531
- Pcdh19 (protocadherin 19): (TS15, RNA in situ) PMID:16682261
- Pcp4l1: (TS15, RNA in situ) PMID:15053978
- Pde4d: (TS15, RNA in situ) PMID:24220334
- Pgm1 (phosphoglucomutase 1): (TS15, RNA in situ) PMID:42093611; (TS15, RNA in situ)
- Phf14: (TS15, RNA in situ) PMID:20059953
- Phox2a: (TS14, RNA in situ) PMID:7910552; (TS15, RNA in situ) PMID:8922421
- Phox2b: (TS15, immunohistochemistry) PMID:9374403; (TS15, RNA in situ) PMID:20059953; 1 more
- Pknox1: (TS15, western) PMID:10373562
- Pla2g7: (TS13, RNA in situ) PMID:18973680
- Plag1: (TS15, RNA in situ) PMID:16193498
- Plagl1: (TS15, RNA in situ) PMID:16193498
- Plagl2: (TS15, RNA in situ) PMID:16193498
- Plekha1: (TS12, RNA in situ) PMID:15872005; (TS13, RNA in situ) PMID:15872005
- Plod1: (TS13, RNA in situ) PMID:16996725; (TS15, RNA in situ) PMID:16996725
- Plod2: (TS13, RNA in situ) PMID:16996725; (TS15, RNA in situ) PMID:16996725
- Plod3: (TS15, RNA in situ) PMID:16996725; (TS13, RNA in situ) PMID:16996725
- Plp1: (TS15, RNA in situ) PMID:9763477
- Plpp3: (TS13, knock-in reporter) PMID:19123136
- Plxdc2: (TS15, knock-in reporter) PMID:17280871
- Pomc (pro-opiomelanocortin-alpha): (TS15, immunohistochemistry) PMID:25825735
- Pou3f1: (TS14, immunohistochemistry) PMID:8652411
- Pou3f2: (TS13, RNA in situ) PMID:15872005
- Pou3f3: (TS12, RNA in situ) PMID:15872005; (TS14, RNA in situ) PMID:15872005; 1 more
- Pou3f4 (POU domain, class 3, transcription factor 4): (TS13, RNA in situ) PMID:15872005
- Pou4f1: (TS15, immunohistochemistry) PMID:8645597
- Ppm1g: (TS15, knock-in reporter) PMID:23723158
- Ppm1l (protein phosphatase 1 (formerly 2C)-like): (TS15, knock-in reporter) PMID:27680501
- Ppp2r1a: (TS15, RNA in situ) PMID:20059953
- Ppt1: (TS14, RNA in situ) PMID:10611498
- Prdm12: (TS15, immunohistochemistry) PMID:32000999
- Prelid2: (TS15, RNA in situ) PMID:19847657
- Prom1: (TS13, immunohistochemistry) PMID:23420882; (TS15, immunohistochemistry) PMID:23420882
- Prox1 (prospero homeobox 1): (TS16, RNA in situ) PMID:15618518
- Prtg: (TS12, RNA in situ) PMID:16881056
- Ptf1a: (TS15, RNA in situ) PMID:11318877
- Ptk7 (PTK7 protein tyrosine kinase 7): (TS12, immunohistochemistry) PMID:20704721
- Ptpn23: (TS15, knock-in reporter) PMID:19378249
- Ptpra: (TS15, RNA in situ) PMID:8887319
- Qpct: (TS15, RNA in situ) PMID:26447138
- Rai14: (TS15, RNA in situ) PMID:11042181
- Rapgef5: (TS15, RNA in situ) PMID:31163262
- Rara: (TS14, RNA in situ) PMID:1849812; (TS13, RNA in situ) PMID:1849812
- Rarb: (TS13, RNA in situ) PMID:9097025; (TS14, RNA in situ) PMID:1849812; 2 more
- Raver2: (TS13, RNA in situ) PMID:16051233
- Rbp1 (retinol binding protein 1, cellular): (TS14, RNA in situ) PMID:1849812; (TS13, RNA in situ) PMID:1849812
- Rbpj: (TS13, RNA in situ) PMID:7588063
- Rdh5: (TS16, RNA in situ) PMID:9539749
- Reln: (TS15, RNA in situ) PMID:9337136
- Rflna (refilin A): (TS14, RNA in situ) PMID:15661651
- Rfx4: (TS15, RNA in situ) PMID:20059953
- Rgma: (TS15, RNA in situ) PMID:14678836
- Rgmb: (TS15, RNA in situ) PMID:14678836
- Rgs4: (TS16, RNA in situ) PMID:14627646
- Rhbdl3: (TS14, RNA in situ) PMID:11900977; (TS16, RNA in situ) PMID:11900977; 1 more
- Rhob: (TS15, RNA in situ) PMID:10906464
- Ring1: (TS15, RNA in situ) PMID:9312051
- Rmst: (TS13, RNA in situ) PMID:15872005; (TS15, RNA in situ) PMID:15872005; 1 more
- Robo3: (TS15, immunohistochemistry) PMID:30697732; (TS15, RNA in situ) PMID:20941780; 2 more
- Ror1: (TS15, RNA in situ) PMID:11429290
- Rps6ka2: (TS15, RNA in situ) PMID:1281307
- Rsph1: (TS15, RNA in situ) PMID:12466855
- Rspo2: (TS15, RNA in situ) PMID:17035101
- Rttn (rotatin): (TS15, knock-in reporter) PMID:11900971
- Rxrg: (TS16, RNA in situ) PMID:15618518
- Rybp: (TS15, RNA in situ) PMID:10369680; (TS14, RNA in situ) PMID:10369680
- Sall1: (TS16, RNA in situ) PMID:11231076; (TS15, RNA in situ) PMID:14613977; 1 more
- Sall2: (TS15, RNA in situ) PMID:18818376
- Sall3: (TS16, RNA in situ) PMID:11231076; (TS16, RNA in situ) PMID:8798152
- Sapcd2: (TS13, RNA in situ) PMID:15567712
- Scrt1: (TS15, RNA in situ) PMID:16773660
- Scrt2: (TS15, RNA in situ) PMID:16773660
- Scube2: (TS13, RNA in situ) PMID:11287194; (TS15, RNA in situ) PMID:21822616; 1 more
- Scube3: (TS15, RNA in situ) PMID:17258941; (TS13, RNA in situ) PMID:17258941
- Selenop: (TS15, RNA in situ) PMID:18956332
- Sf3b4: (TS16, RNA in situ) PMID:9097020
- Sfrp1: (TS12, RNA in situ) PMID:9739103; (TS14, RNA in situ) PMID:9671940; 4 more
- Sfrp2: (TS15, RNA in situ) PMID:16973151; (TS15, RNA in situ) PMID:9853965; 2 more
- Shh: (TS12, RNA in situ) PMID:7916661; (TS13, RNA in situ) PMID:7916661; 12 more
- Shisa2: (TS15, RNA in situ) PMID:17481602
- Shisa3: (TS16, RNA in situ) PMID:17481602
- Slain1 (SLAIN motif family, member 1): (TS14, RNA in situ) PMID:16546155; (TS15, RNA in situ) PMID:16546155
- Slc19a1 (solute carrier family 19 (folate transporter), member 1): (TS15, RNA in situ) PMID:12887734
- Slc32a1: (TS16, RNA in situ) PMID:15826867
- Slc45a2: (TS15, RNA in situ) PMID:12128226
- Slit2: (TS14, RNA in situ) PMID:10433822; (TS15, RNA in situ) PMID:10433822
- Smad1 (SMAD family member 1): (TS15, RNA in situ) PMID:9566949
- Smad2 (SMAD family member 2): (TS15, RNA in situ) PMID:9566949; (TS13, immunohistochemistry) PMID:12799085
- Smad3: (TS16, RNA in situ) PMID:11231077; (TS15, RNA in situ) PMID:20059953
- Smarcad1: (TS16, knock-in reporter) PMID:1489724; (TS16, RNA in situ) PMID:1489724
- Smn1: (TS13, immunohistochemistry) PMID:19642194
- Smoc1: (TS15, RNA in situ) PMID:21750680; (TS15, RNA in situ) PMID:21194678
- Snca: (TS15, immunohistochemistry) PMID:19885730
- Snx3: (TS15, RNA in situ) PMID:20817026
- Sod1: (TS16, RNA in situ) PMID:17786570
- Sod2: (TS15, RNA in situ) PMID:21710439
- Sod3: (TS15, RNA in situ) PMID:21156216
- Sox1: (TS13, RNA in situ) PMID:15652703; (TS15, immunohistochemistry) PMID:27151576
- Sox10 (SRY (sex determining region Y)-box 10): (TS15, RNA in situ) PMID:33322598
- Sox11: (TS15, RNA in situ) PMID:20596238; (TS13, RNA in situ) PMID:20596238
- Sox12: (TS13, RNA in situ) PMID:20596238; (TS15, RNA in situ) PMID:20596238
- Sox2: (TS13, RNA in situ) PMID:14651936; (TS13, RNA in situ) PMID:15652703; 2 more
- Sox2ot: (TS15, RNA in situ) PMID:29321583
- Sox4: (TS13, RNA in situ) PMID:20596238; (TS15, RNA in situ) PMID:20596238
- Sox9: (TS16, RNA in situ) PMID:15618518
- Sp4 (trans-acting transcription factor 4): (TS16, RNA in situ) PMID:8660867
- Sp8: (TS14, RNA in situ) PMID:15358670; (TS15, RNA in situ) PMID:15358670; 2 more
- Spock1: (TS16, RNA in situ) PMID:10640720
- Spred2: (TS13, RNA in situ) PMID:20882678; (TS15, knock-in reporter) PMID:20882678
- Spry1: (TS12, RNA in situ) PMID:10498682; (TS15, RNA in situ) PMID:14602678
- Spry2: (TS15, RNA in situ) PMID:14602678; (TS16, RNA in situ) PMID:11960706; 1 more
- Spry4: (TS12, RNA in situ) PMID:10498682
- Sptbn4: (TS15, RNA in situ) PMID:11294830
- Srsf10: (TS15, RNA in situ) PMID:20059953
- St8sia2: (TS14, RNA in situ) PMID:9499389
- St8sia4: (TS14, RNA in situ) PMID:9499389
- Sulf1: (TS15, RNA in situ) PMID:17116694
- Sulf2: (TS15, RNA in situ) PMID:17116694
- Tacc1: (TS16, immunohistochemistry) PMID:16496324
- Tal1: (TS16, RNA in situ) PMID:15618518
- Tead2: (TS16, RNA in situ) PMID:7629195
- Tenm4: (TS13, RNA in situ) PMID:12915301; (TS15, RNA in situ) PMID:12915301
- Tfap2a: (TS15, immunohistochemistry) PMID:11406614; (TS13, RNA in situ) PMID:8808408; 1 more
- Tfap2b: (TS16, RNA in situ) PMID:15618518
- Tfap2c: (TS13, RNA in situ) PMID:8808408
- Tfap2e: (TS15, RNA in situ) PMID:15305293
- Tgfb1: (TS15, immunohistochemistry) PMID:7485998
- Tjp2 (tight junction protein 2): (TS13, immunohistochemistry) PMID:20704721
- Tle3 (transducin-like enhancer of split 3): (TS12, RNA in situ) PMID:8989517; (TS16, RNA in situ) PMID:8989517
- Tle4: (TS14, RNA in situ) PMID:8892234; (TS14, RNA in situ) PMID:9152013; 1 more
- Tmsb10: (TS15, RNA in situ) PMID:8925915
- Tmsb4x: (TS15, RNA in situ) PMID:7739809
- Trabd2b: (TS15, RNA in situ) PMID:25354456; (TS14, RNA in situ) PMID:25354456
- Traf6: (TS16, RNA in situ) PMID:11007897
- Trh: (TS14, RNA in situ) PMID:17849455
- Trim2 (tripartite motif-containing 2): (TS16, RNA in situ) PMID:15618518
- Tsc22d1: (TS15, RNA in situ) PMID:20059953
- Tshz1 (teashirt zinc finger family member 1): (TS15, RNA in situ) PMID:10704881
- Tubb3: (TS16, immunohistochemistry) PMID:10200315; (TS15, immunohistochemistry) PMID:11406614; 1 more
- Twist1: (TS16, RNA in situ) PMID:32984348
- Uhrf1: (TS15, RNA in situ) PMID:20059953
- Uncx: (TS16, RNA in situ) PMID:9286595
- Usp22: (TS15, RNA in situ) PMID:16378762
- Vangl1: (TS13, RNA in situ) PMID:25038043
- Vangl2: (TS15, RNA in situ) PMID:11709546; (TS12, RNA in situ) PMID:11431695
- Vasn: (TS13, knock-in reporter) PMID:22426063; (TS13, RNA in situ) PMID:22426063; 2 more
- Wdr62: (TS15, RNA in situ) PMID:20729831
- Wnt1: (TS14, RNA in situ) PMID:11731459; (TS14, RNA in situ) PMID:9733573; 22 more
- Wnt3: (TS14, RNA in situ) PMID:1363370; (TS15, RNA in situ) PMID:8275860; 3 more
- Wnt3a: (TS15, RNA in situ) PMID:8275860; (TS14, RNA in situ) PMID:10677508
- Wnt5a: (TS15, RNA in situ) PMID:8275860; (TS15, RNA in situ) PMID:2279700
- Wnt7a: (TS15, RNA in situ) PMID:8275860
- Wnt8a: (TS12, RNA in situ) PMID:25809880; (TS12, RNA in situ) PMID:10654602; 2 more
- Wnt9a: (TS15, RNA in situ) PMID:26755703
- Ybx3 (Y box protein 3): (TS15, RNA in situ) PMID:20059953
- Yy1: (TS16, RNA in situ) PMID:11861914
- Zbtb16: (TS12, immunohistochemistry) PMID:7892256; (TS14, RNA in situ) PMID:7892256; 1 more
- Zbtb18 (zinc finger and BTB domain containing 18): (TS15, RNA in situ) PMID:20059953
- Zeb1: (TS15, knock-in reporter) PMID:42121129
- Zfp219: (TS15, RNA in situ) PMID:20059953
- Zfp24: (TS15, RNA in situ) PMID:18096443
- Zfp36l1: (TS15, RNA in situ) PMID:20059953
- Zfp398: (TS15, RNA in situ) PMID:20059953
- Zfp423: (TS15, RNA in situ) PMID:20547764; (TS13, RNA in situ) PMID:15048087; 2 more
- Zfp462: (TS15, RNA in situ) PMID:17207666
- Zfp503: (TS13, RNA in situ) PMID:21945624; (TS13, RNA in situ) PMID:18351672; 1 more
- Zfp536: (TS15, RNA in situ) PMID:19398580
- Zic1: (TS12, RNA in situ) PMID:21940751; (TS15, RNA in situ) PMID:15895369; 2 more
- Zic2: (TS15, RNA in situ) PMID:15895369; (TS15, RNA in situ) PMID:23606270; 1 more
- Zic3 (zinc finger protein of the cerebellum 3): (TS12, RNA in situ) PMID:15261827; (TS16, RNA in situ) PMID:15618518; 2 more
- Zic4: (TS15, RNA in situ) PMID:23606270; (TS14, RNA in situ) PMID:15895369
- Zic5: (TS15, RNA in situ) PMID:23606270
- Zmiz2: (TS13, RNA in situ) PMID:18053775

Further genes annotated to more specific terms (285):
1700012B09Rik Abhd2 Abhd3 Acad8 Ace Acvr1b Adgrv1 Aff2 Agfg2 Aimp1 Alcam Aldoc Alk Arglu1 Arhgap24 Arsg Atxn3 Baiap2 Barhl1 Bbs9 Bhlhe40 Bhmt Bin1 Bmp4 Bmp5
Bmp6 Boc Btd Bub1 Ca2 Cacng4 Calml4 Capn5 Capn6 Capsl Casp12 Cbs Ccdc181 Ccdc187 Ccdc39 Cd44 Cdh4 Cdkn1a Cds1 Celsr1 Cetn2 Cetn3 Cfap52 Cfap69 Cflar
Chchd10 Chd7 Cimap3 Cldn1 Clmn Clxn Cntn1 Cntn2 Col5a1 Col9a3 Coq8b Crebbp Csf1r Ctnna1 Ctso Cxcl12 Cxcl5 Cxcr4 Cyp1b1 Daam2 Dab2 Dbh Dcdc2a Deup1 Dlg1
Dlx5 Dmd Dnajb13 Drc2 Dscam Dynlrb2 Ebf1 Ecrg4 Ednrb Efcab12 Efhc1 Elovl7 Enpp2 Ep300 Ephb3 Ephx1 Eps8l2 Erap1 Evx1 Eya3 Ezr Fabp3 Fam117a Fastkd5 Fat1
Fbln1 Fbln2 Fhad1 Fjx1 Folr1 Foxa1 Frat1 Gabbr1 Galnt1 Gas6 Gata3 Gjb3 Glra1 Gpc4 Gpr161 Gpr19 Grik5 Grin1 Grm7 Gsta4 Hacl1 Hap1 Hkdc1 Hnrnpa0 Hoxa4
Hoxd1 Hsd17b12 Hspg2 Iffo2 Ikbke Il1rap Iqcg Isca1 Itga4 Kcne2 Kif2c Kitl Krt8 Laptm4b Lefty1 Lefty2 Lgals3bp Lhx1 Lims1 Lipg Lmx1b Lrrc46 Lrrc4b Lrrk2 Lrrn1
Mab21l1 Mapk15 Mapk4 Marveld3 Mecom Melk Mfng Mid1ip1 Mir449a Mmp9 Mnx1 Mrtfb Ms4a3 Mtrr Mtss2 Mxra8 Mycbpap Myh10 Naaa Nab1 Nedd9 Ngfr Nhlh1 Nkx6-3 Nme7
Notch2 Notch4 Nr2c2 Nxt1 Oca2 Odad1 Ogn Olig1 Olig2 Oscp1 Pacrg Panx1 Pbx2 Pcp4 Pde1b Pdgfc Pdgfra Pecam1 Perp Pgf Pih1d2 Pla2g4a Plbd1 Pomgnt1 Ppard
Ppfibp2 Ppp1cb Ppp1r42 Ptch1 Ptpn13 Rarg Rbm15 Rbm47 Rdh10 Ret Rnaseh2b Rnf220 Robo1 Rsph9 Rspo1 Sema3f Serpinb1b Sfn Sgk3 Sgms1 Shroom2 Slc10a3 Slc12a5 Slc13a1 Slc16a12
Slc16a6 Slc22a12 Slc22a6 Slc38a7 Slc6a11 Slco1a6 Slco1c1 Slit3 Smarca4 Snai1 Sostdc1 Sox3 Sox6 Sp5 Sspo St18 Stam2 Stim1 Stxbp2 Tbx10 Tbx20 Tcf12 Tcf7l2 Tcof1 Tctn2
Tesc Tgfb2 Tgif1 Timeless Tinagl1 Tjp1 Tlx3 Tmem107 Tmem108 Tmem35a Tmem70 Tmem9 Tns1 Tpp1 Trim71 Ttc12 Ttc21a Ttc29 Tub Ugt1a1 Ugt1a10 Ugt1a2 Ugt1a6a Ugt1a6b Utrn
Vat1l Vegfa Vill Vnn1 Vwa3a Wdr31 Wnt7b Wt1 Yap1 Zfp703

Identifier: EMAPA:16148
Parent terms: part of future brain
Child terms with annotated genes: anterior pro-rhombomere (26); future hindbrain neural ectoderm (44); future hindbrain floor plate (20); future hindbrain neural crest (20); posterior pro-rhombomere (21); pre-otic sulcus (4); future hindbrain posterior to rhombomere 5 (9); 4th ventricle (222); rhombomere (214); future hindbrain lateral wall (7); future hindbrain roof plate (23); future hindbrain ventricular layer (19)
